microRNA set: KCNIP2
Species: Homo sapiens
Database: miEAA, NPInter mature

microRNAs (3):
hsa-miR-6866-3p, hsa-miR-1251-5p, hsa-miR-188-3p
